Organism: Mus musculus
Source: miEAA, GO Annotations indirect mature

microRNAs (164):
mmu-let-7a-5p, mmu-let-7b-5p, mmu-let-7c-5p, mmu-let-7d-5p, mmu-let-7e-5p, mmu-let-7f-5p, mmu-let-7g-5p, mmu-let-7i-5p, mmu-miR-101a-3p, mmu-miR-105, mmu-miR-10a-5p, mmu-miR-10b-5p, mmu-miR-1187, mmu-miR-1192, mmu-miR-1198-5p, mmu-miR-1199-5p, mmu-miR-122-5p, mmu-miR-124-3p, mmu-miR-1251-5p, mmu-miR-125b-1-3p, mmu-miR-128-3p, mmu-miR-129-5p, mmu-miR-133a-3p, mmu-miR-134-5p, mmu-miR-136-5p,
mmu-miR-138-5p, mmu-miR-142a-3p, mmu-miR-143-3p, mmu-miR-143-5p, mmu-miR-149-5p, mmu-miR-150-5p, mmu-miR-155-5p, mmu-miR-15a-5p, mmu-miR-16-5p, mmu-miR-17-5p, mmu-miR-181a-5p, mmu-miR-181b-5p, mmu-miR-181c-5p, mmu-miR-181d-5p, mmu-miR-185-5p, mmu-miR-1894-5p, mmu-miR-1927, mmu-miR-1943-5p, mmu-miR-195a-5p, mmu-miR-1961, mmu-miR-199a-3p, mmu-miR-199a-5p, mmu-miR-19b-3p, mmu-miR-1a-3p, mmu-miR-200a-3p,
mmu-miR-200c-3p, mmu-miR-202-3p, mmu-miR-203-5p, mmu-miR-205-5p, mmu-miR-206-3p, mmu-miR-214-3p, mmu-miR-2183, mmu-miR-21a-5p, mmu-miR-223-3p, mmu-miR-23a-3p, mmu-miR-24-3p, mmu-miR-26a-1-3p, mmu-miR-26a-5p, mmu-miR-26b-5p, mmu-miR-27a-3p, mmu-miR-290a-3p, mmu-miR-292a-3p, mmu-miR-297a-5p, mmu-miR-297b-3p, mmu-miR-297b-5p, mmu-miR-297c-5p, mmu-miR-298-5p, mmu-miR-29b-3p, mmu-miR-301b-3p, mmu-miR-3072-3p,
mmu-miR-3082-5p, mmu-miR-3087-3p, mmu-miR-30a-5p, mmu-miR-30b-5p, mmu-miR-30c-5p, mmu-miR-30e-5p, mmu-miR-3102-5p, mmu-miR-3110-5p, mmu-miR-323-5p, mmu-miR-324-3p, mmu-miR-329-3p, mmu-miR-33-5p, mmu-miR-335-3p, mmu-miR-339-5p, mmu-miR-340-5p, mmu-miR-344-3p, mmu-miR-344d-3p, mmu-miR-344e-3p, mmu-miR-344f-3p, mmu-miR-346-5p, mmu-miR-3473a, mmu-miR-3473c, mmu-miR-3474, mmu-miR-34a-5p, mmu-miR-34b-5p,
mmu-miR-362-3p, mmu-miR-362-5p, mmu-miR-369-3p, mmu-miR-374b-5p, mmu-miR-375-3p, mmu-miR-377-3p, mmu-miR-3971, mmu-miR-410-3p, mmu-miR-425-5p, mmu-miR-431-5p, mmu-miR-434-3p, mmu-miR-449a-5p, mmu-miR-466a-3p, mmu-miR-466a-5p, mmu-miR-466d-3p, mmu-miR-466d-5p, mmu-miR-466e-3p, mmu-miR-466e-5p, mmu-miR-466f-3p, mmu-miR-466i-3p, mmu-miR-466i-5p, mmu-miR-466k, mmu-miR-466l-5p, mmu-miR-466m-3p, mmu-miR-466n-3p,
mmu-miR-466o-3p, mmu-miR-466p-5p, mmu-miR-466q, mmu-miR-467a-5p, mmu-miR-467f, mmu-miR-467g, mmu-miR-483-5p, mmu-miR-495-3p, mmu-miR-497a-5p, mmu-miR-503-5p, mmu-miR-5046, mmu-miR-511-3p, mmu-miR-5125, mmu-miR-5127, mmu-miR-541-5p, mmu-miR-543-3p, mmu-miR-546, mmu-miR-665-3p, mmu-miR-669c-3p, mmu-miR-669e-5p, mmu-miR-669f-3p, mmu-miR-669m-3p, mmu-miR-675-3p, mmu-miR-680, mmu-miR-690,
mmu-miR-6951-3p, mmu-miR-706, mmu-miR-709, mmu-miR-7116-3p, mmu-miR-741-3p, mmu-miR-743a-3p, mmu-miR-743b-3p, mmu-miR-758-3p, mmu-miR-7650-3p, mmu-miR-7b-5p, mmu-miR-881-3p, mmu-miR-882, mmu-miR-9-5p, mmu-miR-98-5p

microRNA set: positive regulation of cell differentiation (GO:0045597)
